mitochondrial inner membrane (GO:0005743) (part 1 of 2)
Homo sapiens, miEAA, GO Annotations indirect mature

microRNAs (1916):
hsa-miR-3619-5p, hsa-miR-3136-3p, hsa-miR-941, hsa-miR-6880-5p, hsa-miR-571, hsa-miR-4534, hsa-miR-6741-5p, hsa-miR-199b-3p, hsa-miR-29b-1-5p, hsa-miR-5581-3p, hsa-miR-5696, hsa-miR-6780b-5p, hsa-miR-4672, hsa-miR-590-5p, hsa-miR-589-5p, hsa-miR-6892-3p, hsa-miR-513c-3p, hsa-miR-548a-5p, hsa-miR-552-3p, hsa-miR-6864-5p, hsa-miR-4465, hsa-miR-23b-5p, hsa-miR-668-5p, hsa-miR-4524a-3p, hsa-let-7d-5p,
hsa-let-7b-5p, hsa-miR-4733-5p, hsa-miR-5089-5p, hsa-miR-6759-3p, hsa-miR-10a-5p, hsa-miR-4733-3p, hsa-miR-3152-5p, hsa-miR-148b-3p, hsa-miR-5590-3p, hsa-miR-331-3p, hsa-miR-4803, hsa-miR-6824-5p, hsa-miR-7107-5p, hsa-miR-1184, hsa-miR-552-5p, hsa-miR-1267, hsa-miR-3913-3p, hsa-miR-7156-5p, hsa-miR-6803-5p, hsa-miR-760, hsa-miR-30a-5p, hsa-miR-4318, hsa-miR-4768-5p, hsa-miR-345-3p, hsa-miR-5689,
hsa-miR-6511b-5p, hsa-miR-6502-5p, hsa-let-7c-3p, hsa-miR-2115-3p, hsa-miR-4769-3p, hsa-miR-30c-1-3p, hsa-miR-153-5p, hsa-miR-4706, hsa-miR-4723-3p, hsa-miR-4692, hsa-miR-3149, hsa-miR-101-3p, hsa-miR-642a-5p, hsa-miR-548t-3p, hsa-miR-3649, hsa-miR-372-5p, hsa-miR-4656, hsa-let-7d-3p, hsa-miR-6126, hsa-miR-31-3p, hsa-miR-4709-3p, hsa-miR-3064-3p, hsa-miR-150-3p, hsa-miR-16-5p, hsa-miR-379-5p,
hsa-miR-606, hsa-miR-3165, hsa-miR-6815-3p, hsa-miR-4256, hsa-miR-3115, hsa-miR-3151-3p, hsa-miR-1226-3p, hsa-miR-1290, hsa-miR-181b-2-3p, hsa-miR-3064-5p, hsa-miR-6848-5p, hsa-miR-4721, hsa-miR-4328, hsa-miR-6779-3p, hsa-miR-3918, hsa-miR-199a-5p, hsa-miR-6876-3p, hsa-miR-4711-5p, hsa-miR-3188, hsa-miR-4289, hsa-miR-142-5p, hsa-miR-1207-3p, hsa-miR-3936, hsa-miR-4659b-5p, hsa-miR-532-3p,
hsa-miR-320c, hsa-miR-424-3p, hsa-miR-425-3p, hsa-let-7f-1-3p, hsa-miR-6844, hsa-miR-432-5p, hsa-miR-365a-3p, hsa-miR-4671-5p, hsa-miR-6859-3p, hsa-miR-624-3p, hsa-miR-3182, hsa-miR-6813-3p, hsa-miR-6877-5p, hsa-miR-4481, hsa-miR-1278, hsa-miR-146b-3p, hsa-miR-4800-5p, hsa-miR-3689a-3p, hsa-miR-5690, hsa-miR-6738-5p, hsa-miR-570-3p, hsa-miR-623, hsa-miR-7161-3p, hsa-miR-380-3p, hsa-miR-519e-5p,
hsa-miR-4443, hsa-miR-4683, hsa-miR-877-3p, hsa-miR-371b-3p, hsa-miR-708-5p, hsa-miR-6737-5p, hsa-miR-3065-3p, hsa-miR-508-3p, hsa-miR-6805-3p, hsa-miR-6859-5p, hsa-miR-4460, hsa-miR-4489, hsa-miR-519c-3p, hsa-miR-5196-5p, hsa-miR-222-3p, hsa-miR-6507-5p, hsa-miR-511-3p, hsa-miR-1323, hsa-miR-203b-3p, hsa-miR-6736-5p, hsa-miR-335-3p, hsa-miR-33b-3p, hsa-miR-3191-5p, hsa-miR-96-3p, hsa-miR-1185-2-3p,
hsa-miR-3128, hsa-miR-4433a-5p, hsa-miR-3606-5p, hsa-miR-5692c, hsa-miR-3671, hsa-miR-4264, hsa-miR-603, hsa-miR-520a-3p, hsa-miR-372-3p, hsa-miR-128-3p, hsa-miR-5189-5p, hsa-miR-6780b-3p, hsa-miR-4428, hsa-miR-130b-3p, hsa-miR-219a-1-3p, hsa-miR-30b-3p, hsa-miR-877-5p, hsa-miR-509-3-5p, hsa-miR-302b-3p, hsa-miR-6877-3p, hsa-miR-4762-3p, hsa-miR-6856-5p, hsa-miR-1272, hsa-miR-5580-3p, hsa-miR-6512-3p,
hsa-miR-21-5p, hsa-miR-6769a-5p, hsa-miR-4290, hsa-miR-3610, hsa-miR-4441, hsa-miR-4277, hsa-miR-6867-5p, hsa-miR-3170, hsa-miR-3913-5p, hsa-miR-6815-5p, hsa-miR-3158-3p, hsa-miR-3609, hsa-miR-4715-3p, hsa-miR-6781-3p, hsa-miR-769-3p, hsa-miR-6878-5p, hsa-miR-507, hsa-miR-4999-3p, hsa-miR-20b-3p, hsa-miR-4660, hsa-miR-6729-5p, hsa-miR-6860, hsa-miR-3183, hsa-miR-655-5p, hsa-miR-5589-5p,
hsa-miR-215-5p, hsa-miR-7110-5p, hsa-miR-6808-5p, hsa-miR-126-5p, hsa-miR-5692a, hsa-miR-4780, hsa-miR-6824-3p, hsa-miR-550a-5p, hsa-miR-4512, hsa-miR-7157-3p, hsa-miR-3184-3p, hsa-miR-509-3p, hsa-miR-3651, hsa-miR-658, hsa-miR-6867-3p, hsa-miR-6730-5p, hsa-miR-8063, hsa-miR-4275, hsa-miR-4684-3p, hsa-miR-548as-3p, hsa-miR-3667-5p, hsa-miR-548an, hsa-miR-7156-3p, hsa-miR-6125, hsa-miR-6739-3p,
hsa-miR-6075, hsa-miR-6509-3p, hsa-miR-520a-5p, hsa-miR-151a-3p, hsa-miR-5008-3p, hsa-miR-204-3p, hsa-miR-550a-3-5p, hsa-miR-186-5p, hsa-miR-520g-3p, hsa-miR-4291, hsa-miR-4635, hsa-miR-6747-3p, hsa-miR-9-3p, hsa-miR-4270, hsa-miR-95-5p, hsa-miR-8055, hsa-miR-4764-3p, hsa-miR-4717-5p, hsa-miR-6855-5p, hsa-miR-5003-3p, hsa-miR-6838-3p, hsa-miR-548b-5p, hsa-miR-6772-5p, hsa-miR-4777-5p, hsa-miR-3137,
hsa-miR-3199, hsa-miR-568, hsa-miR-6084, hsa-miR-367-5p, hsa-miR-1224-5p, hsa-miR-6735-3p, hsa-miR-3622b-5p, hsa-miR-597-5p, hsa-miR-6769b-3p, hsa-miR-6779-5p, hsa-miR-921, hsa-miR-196b-5p, hsa-miR-764, hsa-miR-188-5p, hsa-miR-122b-5p, hsa-miR-147a, hsa-miR-3153, hsa-miR-4716-3p, hsa-miR-301a-3p, hsa-let-7i-5p, hsa-miR-6764-3p, hsa-miR-432-3p, hsa-miR-1205, hsa-miR-5585-3p, hsa-miR-615-3p,
hsa-miR-216a-5p, hsa-miR-744-3p, hsa-miR-6849-3p, hsa-miR-503-3p, hsa-miR-3690, hsa-miR-4537, hsa-miR-4735-5p, hsa-miR-497-5p, hsa-miR-6751-5p, hsa-miR-4697-5p, hsa-miR-6088, hsa-miR-3178, hsa-miR-1304-5p, hsa-miR-3175, hsa-miR-6842-5p, hsa-miR-6728-3p, hsa-miR-3201, hsa-miR-3692-3p, hsa-miR-4661-3p, hsa-miR-3692-5p, hsa-miR-1915-3p, hsa-miR-19b-3p, hsa-miR-3166, hsa-miR-649, hsa-miR-548j-3p,
hsa-miR-1294, hsa-miR-522-5p, hsa-miR-4714-5p, hsa-miR-644a, hsa-miR-6840-3p, hsa-miR-491-5p, hsa-miR-340-3p, hsa-miR-151b, hsa-miR-2681-3p, hsa-miR-6780a-3p, hsa-miR-193b-5p, hsa-miR-4500, hsa-miR-205-3p, hsa-miR-181c-3p, hsa-miR-548i, hsa-miR-8085, hsa-miR-4469, hsa-miR-6759-5p, hsa-miR-365b-5p, hsa-miR-412-3p, hsa-miR-4799-5p, hsa-miR-1306-5p, hsa-miR-619-5p, hsa-miR-5698, hsa-miR-4294,
hsa-miR-4474-3p, hsa-miR-1182, hsa-miR-548ap-3p, hsa-miR-5695, hsa-miR-26b-5p, hsa-miR-4690-3p, hsa-miR-30e-5p, hsa-miR-4794, hsa-miR-8089, hsa-miR-6836-3p, hsa-miR-324-3p, hsa-miR-3614-5p, hsa-miR-1227-3p, hsa-miR-7846-3p, hsa-miR-4762-5p, hsa-miR-5685, hsa-miR-3922-5p, hsa-miR-6829-5p, hsa-miR-1263, hsa-miR-153-3p, hsa-miR-6729-3p, hsa-miR-363-3p, hsa-miR-4427, hsa-miR-6889-3p, hsa-miR-7108-5p,
hsa-miR-591, hsa-miR-3914, hsa-miR-6812-5p, hsa-miR-3679-3p, hsa-miR-6715b-5p, hsa-miR-8061, hsa-miR-1306-3p, hsa-miR-4530, hsa-miR-1231, hsa-miR-4496, hsa-miR-770-5p, hsa-miR-1250-3p, hsa-miR-3924, hsa-miR-183-3p, hsa-miR-20a-5p, hsa-miR-4647, hsa-miR-7113-3p, hsa-miR-30e-3p, hsa-miR-1202, hsa-miR-5582-5p, hsa-miR-6879-3p, hsa-miR-6882-5p, hsa-miR-7975, hsa-miR-3132, hsa-miR-486-3p,
hsa-miR-548as-5p, hsa-miR-3191-3p, hsa-miR-6852-5p, hsa-miR-6827-5p, hsa-miR-4749-5p, hsa-miR-4778-5p, hsa-miR-99a-5p, hsa-miR-16-2-3p, hsa-miR-3136-5p, hsa-miR-223-5p, hsa-miR-6889-5p, hsa-miR-1249-5p, hsa-miR-144-3p, hsa-miR-7847-3p, hsa-miR-361-5p, hsa-miR-3173-3p, hsa-miR-671-5p, hsa-miR-2682-5p, hsa-miR-6834-5p, hsa-miR-5195-5p, hsa-miR-8072, hsa-miR-7152-5p, hsa-miR-3176, hsa-miR-4708-5p, hsa-miR-7976,
hsa-miR-3682-3p, hsa-miR-4712-5p, hsa-miR-20a-3p, hsa-miR-5187-5p, hsa-miR-617, hsa-miR-106a-5p, hsa-miR-3125, hsa-miR-581, hsa-miR-3144-3p, hsa-miR-1248, hsa-miR-5681b, hsa-miR-3622b-3p, hsa-miR-510-5p, hsa-miR-1262, hsa-miR-2114-5p, hsa-miR-200a-3p, hsa-miR-6789-3p, hsa-miR-578, hsa-miR-6835-3p, hsa-miR-6130, hsa-miR-4679, hsa-miR-6744-5p, hsa-miR-4437, hsa-miR-365a-5p, hsa-miR-212-5p,
hsa-miR-488-3p, hsa-miR-6076, hsa-miR-4446-3p, hsa-miR-4666a-3p, hsa-miR-30a-3p, hsa-miR-7851-3p, hsa-miR-1470, hsa-miR-3685, hsa-miR-3928-3p, hsa-miR-5186, hsa-miR-4685-5p, hsa-miR-2682-3p, hsa-miR-6756-3p, hsa-miR-1252-3p, hsa-miR-4310, hsa-miR-6762-5p, hsa-miR-6866-3p, hsa-miR-6881-3p, hsa-miR-3141, hsa-miR-6514-5p, hsa-miR-196a-3p, hsa-miR-4719, hsa-miR-1307-3p, hsa-miR-6853-5p, hsa-miR-3127-3p,
hsa-miR-6885-5p, hsa-miR-1255b-2-3p, hsa-miR-520h, hsa-miR-4538, hsa-miR-217-5p, hsa-miR-4708-3p, hsa-miR-500a-3p, hsa-miR-3974, hsa-miR-657, hsa-miR-6846-5p, hsa-miR-646, hsa-miR-4300, hsa-miR-7153-5p, hsa-miR-550b-2-5p, hsa-miR-3168, hsa-miR-548aa, hsa-miR-15a-3p, hsa-miR-4487, hsa-miR-6884-5p, hsa-miR-6886-3p, hsa-miR-3920, hsa-miR-1-3p, hsa-miR-3157-5p, hsa-miR-181c-5p, hsa-miR-6875-5p,
hsa-miR-519e-3p, hsa-miR-3689b-3p, hsa-miR-593-3p, hsa-miR-330-3p, hsa-miR-514a-3p, hsa-miR-3190-5p, hsa-miR-6866-5p, hsa-miR-629-3p, hsa-miR-6833-5p, hsa-miR-542-3p, hsa-miR-4760-5p, hsa-miR-4695-5p, hsa-miR-1468-3p, hsa-miR-4707-3p, hsa-miR-769-5p, hsa-miR-4736, hsa-miR-330-5p, hsa-miR-4652-3p, hsa-miR-1265, hsa-miR-3972, hsa-miR-558, hsa-miR-6074, hsa-miR-6872-3p, hsa-miR-4642, hsa-miR-4472,
hsa-miR-2355-3p, hsa-miR-7856-5p, hsa-miR-875-3p, hsa-miR-520c-3p, hsa-miR-6895-3p, hsa-miR-637, hsa-miR-203a-5p, hsa-miR-548b-3p, hsa-miR-4436b-3p, hsa-miR-302c-3p, hsa-miR-374a-3p, hsa-miR-4756-5p, hsa-miR-648, hsa-miR-4499, hsa-miR-5704, hsa-miR-202-5p, hsa-miR-4251, hsa-miR-3978, hsa-miR-636, hsa-miR-4279, hsa-miR-3670, hsa-miR-449c-3p, hsa-miR-6739-5p, hsa-miR-6780a-5p, hsa-miR-433-3p,
hsa-miR-6073, hsa-miR-4433b-3p, hsa-miR-8086, hsa-miR-450b-3p, hsa-miR-4782-5p, hsa-miR-302a-3p, hsa-miR-6504-3p, hsa-let-7a-3p, hsa-miR-138-2-3p, hsa-miR-4539, hsa-miR-4455, hsa-miR-139-5p, hsa-miR-181d-5p, hsa-miR-92a-3p, hsa-miR-382-5p, hsa-miR-711, hsa-miR-4528, hsa-miR-3911, hsa-miR-367-3p, hsa-miR-26a-2-3p, hsa-miR-4764-5p, hsa-miR-4265, hsa-miR-1275, hsa-miR-3620-5p, hsa-miR-425-5p,
hsa-miR-2278, hsa-miR-4638-3p, hsa-miR-4666a-5p, hsa-miR-328-5p, hsa-miR-6721-5p, hsa-miR-7158-5p, hsa-miR-4761-5p, hsa-miR-943, hsa-miR-6778-5p, hsa-miR-122-3p, hsa-miR-548ad-5p, hsa-miR-5091, hsa-miR-149-5p, hsa-miR-4295, hsa-miR-4451, hsa-miR-4722-3p, hsa-miR-6748-3p, hsa-miR-3613-3p, hsa-miR-214-5p, hsa-miR-7977, hsa-miR-4717-3p, hsa-miR-6885-3p, hsa-miR-621, hsa-miR-6765-3p, hsa-miR-6499-5p,
hsa-miR-4671-3p, hsa-miR-506-5p, hsa-miR-4791, hsa-miR-371a-3p, hsa-miR-4664-5p, hsa-miR-3158-5p, hsa-miR-4766-5p, hsa-miR-7109-3p, hsa-miR-380-5p, hsa-miR-6511b-3p, hsa-miR-4698, hsa-miR-8062, hsa-miR-6828-3p, hsa-miR-3197, hsa-miR-4701-5p, hsa-miR-4267, hsa-miR-625-5p, hsa-miR-26b-3p, hsa-miR-329-3p, hsa-miR-5011-3p, hsa-miR-182-3p, hsa-miR-3667-3p, hsa-miR-7704, hsa-miR-6888-3p, hsa-miR-10a-3p,
hsa-miR-6895-5p, hsa-miR-7110-3p, hsa-miR-3912-3p, hsa-miR-20b-5p, hsa-miR-548e-5p, hsa-miR-516b-3p, hsa-miR-4283, hsa-miR-548az-5p, hsa-miR-665, hsa-miR-4278, hsa-miR-3177-5p, hsa-miR-6758-5p, hsa-miR-518f-5p, hsa-miR-5586-3p, hsa-miR-4502, hsa-miR-106a-3p, hsa-miR-620, hsa-miR-4498, hsa-miR-19a-3p, hsa-miR-582-5p, hsa-miR-7112-5p, hsa-miR-3929, hsa-miR-4763-3p, hsa-miR-6852-3p, hsa-miR-5587-5p,
hsa-miR-548ak, hsa-miR-6768-3p, hsa-miR-4312, hsa-miR-6817-3p, hsa-miR-6769b-5p, hsa-miR-429, hsa-miR-29c-3p, hsa-miR-519a-3p, hsa-miR-490-3p, hsa-miR-3159, hsa-miR-569, hsa-miR-4739, hsa-miR-4689, hsa-miR-4464, hsa-miR-6745, hsa-miR-3196, hsa-miR-105-5p, hsa-miR-1227-5p, hsa-miR-3185, hsa-miR-4445-3p, hsa-miR-149-3p, hsa-miR-7109-5p, hsa-miR-6742-3p, hsa-miR-8057, hsa-miR-6079,
hsa-miR-3173-5p, hsa-miR-3915, hsa-miR-549a-3p, hsa-miR-567, hsa-miR-1266-3p, hsa-miR-324-5p, hsa-miR-1321, hsa-miR-675-3p, hsa-miR-23a-3p, hsa-miR-199a-3p, hsa-miR-556-3p, hsa-miR-512-5p, hsa-miR-4433a-3p, hsa-miR-1914-3p, hsa-miR-122-5p, hsa-miR-605-5p, hsa-miR-4486, hsa-miR-548ba, hsa-miR-1910-3p, hsa-miR-5702, hsa-miR-3935, hsa-miR-135a-5p, hsa-miR-377-5p, hsa-miR-1276, hsa-miR-575,
hsa-miR-4266, hsa-miR-3180-3p, hsa-miR-3160-3p, hsa-miR-6738-3p, hsa-miR-920, hsa-miR-548d-3p, hsa-miR-6792-5p, hsa-miR-383-3p, hsa-miR-4514, hsa-miR-3919, hsa-miR-6134, hsa-miR-4751, hsa-miR-6086, hsa-miR-181b-3p, hsa-miR-4646-5p, hsa-miR-6858-3p, hsa-miR-484, hsa-miR-4316, hsa-miR-6827-3p, hsa-miR-4478, hsa-miR-449b-3p, hsa-miR-4741, hsa-miR-6793-5p, hsa-miR-3117-5p, hsa-miR-1233-5p,
hsa-miR-8067, hsa-miR-6501-3p, hsa-miR-8073, hsa-miR-221-3p, hsa-miR-1913, hsa-miR-6861-5p, hsa-miR-320b, hsa-miR-761, hsa-miR-574-5p, hsa-miR-5193, hsa-miR-6832-5p, hsa-miR-4659a-5p, hsa-miR-4470, hsa-miR-4756-3p, hsa-miR-99b-3p, hsa-miR-3654, hsa-miR-6515-3p, hsa-miR-576-5p, hsa-miR-3198, hsa-miR-5688, hsa-miR-589-3p, hsa-miR-4495, hsa-miR-892b, hsa-miR-7-1-3p, hsa-miR-6794-3p,
hsa-miR-3194-3p, hsa-miR-504-5p, hsa-miR-4447, hsa-miR-4452, hsa-miR-3672, hsa-miR-516a-3p, hsa-miR-4774-5p, hsa-miR-4725-5p, hsa-miR-409-3p, hsa-miR-4476, hsa-miR-6797-3p, hsa-miR-561-3p, hsa-miR-3922-3p, hsa-miR-3652, hsa-miR-4272, hsa-miR-4804-3p, hsa-miR-6804-5p, hsa-miR-517-5p, hsa-miR-4707-5p, hsa-miR-4677-5p, hsa-miR-513c-5p, hsa-miR-7155-5p, hsa-miR-4429, hsa-miR-3688-5p, hsa-miR-4777-3p,
hsa-miR-125b-5p, hsa-miR-6807-5p, hsa-miR-4423-5p, hsa-miR-548ae-5p, hsa-miR-3130-3p, hsa-miR-653-5p, hsa-miR-8077, hsa-miR-7162-5p, hsa-miR-6819-5p, hsa-miR-3122, hsa-miR-3677-5p, hsa-miR-4691-5p, hsa-miR-1251-5p, hsa-miR-126-3p, hsa-miR-29b-3p, hsa-miR-1293, hsa-miR-6510-5p, hsa-miR-141-5p, hsa-miR-499b-3p, hsa-miR-466, hsa-miR-135b-3p, hsa-miR-4430, hsa-miR-4677-3p, hsa-miR-3074-5p, hsa-miR-22-3p,
hsa-miR-506-3p, hsa-miR-4790-3p, hsa-miR-205-5p, hsa-miR-6516-3p, hsa-miR-4492, hsa-miR-145-5p, hsa-miR-1260a, hsa-miR-4758-5p, hsa-miR-4722-5p, hsa-miR-5192, hsa-miR-640, hsa-miR-320d, hsa-miR-676-3p, hsa-miR-4259, hsa-let-7f-5p, hsa-miR-4323, hsa-miR-4653-3p, hsa-miR-148a-3p, hsa-miR-548o-3p, hsa-miR-524-5p, hsa-miR-6783-5p, hsa-miR-373-3p, hsa-miR-6805-5p, hsa-miR-629-5p, hsa-miR-450a-1-3p,
hsa-miR-4771, hsa-miR-4329, hsa-miR-4513, hsa-miR-548h-3p, hsa-miR-584-3p, hsa-miR-615-5p, hsa-miR-1825, hsa-miR-562, hsa-miR-6847-5p, hsa-miR-609, hsa-miR-181b-5p, hsa-miR-3129-5p, hsa-miR-548x-3p, hsa-miR-25-5p, hsa-miR-6807-3p, hsa-miR-1296-5p, hsa-miR-5011-5p, hsa-miR-183-5p, hsa-miR-5582-3p, hsa-miR-548ap-5p, hsa-miR-203a-3p, hsa-miR-1288-5p, hsa-miR-4258, hsa-miR-6806-5p, hsa-miR-4668-3p,
hsa-miR-4789-3p, hsa-miR-4784, hsa-miR-4758-3p, hsa-miR-4326, hsa-miR-6830-3p, hsa-miR-6752-5p, hsa-miR-340-5p, hsa-miR-548z, hsa-miR-8082, hsa-miR-924, hsa-miR-6845-3p, hsa-miR-30d-3p, hsa-miR-1587, hsa-miR-6514-3p, hsa-miR-193b-3p, hsa-miR-6842-3p, hsa-miR-335-5p, hsa-miR-509-5p, hsa-miR-548o-5p, hsa-miR-577, hsa-miR-6788-5p, hsa-miR-4740-3p, hsa-miR-100-5p, hsa-miR-4649-3p, hsa-miR-143-3p,
hsa-miR-1303, hsa-miR-139-3p, hsa-miR-3618, hsa-miR-6831-5p, hsa-miR-891a-3p, hsa-miR-4293, hsa-miR-6754-3p, hsa-miR-328-3p, hsa-miR-378g, hsa-miR-4463, hsa-miR-6826-3p, hsa-miR-6504-5p, hsa-miR-4260, hsa-miR-922, hsa-miR-6841-3p, hsa-miR-4793-5p, hsa-miR-4755-3p, hsa-miR-8084, hsa-miR-1270, hsa-miR-4710, hsa-miR-664a-3p, hsa-miR-6851-3p, hsa-miR-4687-5p, hsa-miR-6890-3p, hsa-miR-6891-3p,
hsa-miR-1277-5p, hsa-miR-5699-5p, hsa-miR-7703, hsa-miR-627-3p, hsa-miR-4770, hsa-miR-4711-3p, hsa-miR-7114-3p, hsa-miR-626, hsa-miR-4424, hsa-miR-1237-3p, hsa-miR-548m, hsa-miR-5087, hsa-miR-6753-5p, hsa-miR-6728-5p, hsa-miR-200b-3p, hsa-miR-5088-5p, hsa-miR-5583-3p, hsa-miR-802, hsa-miR-374c-5p, hsa-miR-6784-3p, hsa-miR-195-3p, hsa-miR-6785-5p, hsa-miR-4768-3p, hsa-miR-6761-5p, hsa-miR-935,
hsa-miR-130a-5p, hsa-miR-548ac, hsa-miR-7973, hsa-miR-26a-1-3p, hsa-miR-548w, hsa-miR-2861, hsa-miR-3127-5p, hsa-miR-4735-3p, hsa-miR-198, hsa-miR-765, hsa-miR-6758-3p, hsa-miR-6508-5p, hsa-miR-6080, hsa-miR-4729, hsa-miR-4752, hsa-miR-6839-3p, hsa-miR-5197-5p, hsa-miR-320a-3p, hsa-miR-548ah-3p, hsa-miR-548am-5p, hsa-miR-6513-3p, hsa-miR-3942-3p, hsa-miR-6757-3p, hsa-miR-4684-5p, hsa-miR-5007-5p,
hsa-miR-4426, hsa-miR-133a-3p, hsa-miR-4731-5p, hsa-miR-4801, hsa-miR-6873-5p, hsa-miR-382-3p, hsa-miR-98-5p, hsa-miR-188-3p, hsa-miR-6791-3p, hsa-miR-4254, hsa-miR-18a-3p, hsa-miR-6071, hsa-miR-4321, hsa-miR-29b-2-5p, hsa-miR-1245b-3p, hsa-miR-5100, hsa-miR-548j-5p, hsa-miR-4662a-5p, hsa-miR-6722-3p, hsa-miR-125a-3p, hsa-miR-563, hsa-miR-1255b-5p, hsa-miR-202-3p, hsa-miR-1266-5p, hsa-miR-4307,
hsa-miR-3135b, hsa-miR-185-5p, hsa-miR-6732-5p, hsa-miR-7159-5p, hsa-miR-6817-5p, hsa-miR-1236-3p, hsa-miR-373-5p, hsa-miR-939-5p, hsa-miR-4454, hsa-miR-3186-5p, hsa-miR-6789-5p, hsa-miR-6715b-3p, hsa-miR-1286, hsa-miR-6716-5p, hsa-miR-3116, hsa-miR-31-5p, hsa-miR-6880-3p, hsa-miR-1292-3p, hsa-miR-650, hsa-miR-384, hsa-miR-4421, hsa-miR-4467, hsa-miR-6894-5p, hsa-miR-7-5p, hsa-miR-500b-3p
